Organism: Gallus gallus
Source: Gene Ontology annotations
Aspect: cellular component
Evidence codes: IEA electronic annotation

Genes annotated directly (1):
- ATP6V1E1 (ATPase H+ transporting V1 subunit E1): part of, IEA

Further genes annotated to more specific terms (8):
ATP6V1A, ATP6V1B2, ATP6V1C1, ATP6V1C2, ATP6V1G1, ATP6V1G3, ATP6V1H, LOC776719

GO term: proton-transporting two-sector ATPase complex, catalytic domain
A protein complex that forms part of a proton-transporting two-sector ATPase complex and catalyzes ATP hydrolysis or synthesis. The catalytic domain (F1, V1, or A1) comprises a hexameric catalytic core and a central stalk, and is peripherally associated with the membrane when the two-sector ATPase is assembled.
Identifier: GO:0033178
Parent terms: is a membrane protein complex; part of proton-transporting two-sector ATPase complex
Child terms with annotated genes: proton-transporting V-type ATPase, V1 domain (9)
